Organism: Homo sapiens
Source: Enrichr library DisGeNET
Set type: genes associated with a disease
Resource: https://www.disgenet.org

Genes (16):
- SLCO6A1 (solute carrier organic anion transporter family member 6A1)
- APOB (apolipoprotein B)
- PTBP2 (polypyrimidine tract binding protein 2)
- DAB2 (DAB adaptor protein 2)
- LDLR (low density lipoprotein receptor)
- PCSK9 (proprotein convertase subtilisin/kexin type 9)
- AMN (amnion associated transmembrane protein)
- DSG4 (desmoglein 4)
- ADPRH (ADP-ribosylarginine hydrolase)
- LDLRAP1 (low density lipoprotein receptor adaptor protein 1)
- DDHD1 (DDHD domain containing 1)
- GSTK1 (glutathione S-transferase kappa 1)
- LMNB1 (lamin B1)
- LPAR6 (lysophosphatidic acid receptor 6)
- ADPRS (ADP-ribosylserine hydrolase)
- PTBP1 (polypyrimidine tract binding protein 1)

Set: HYPERCHOLESTEROLEMIA, AUTOSOMAL RECESSIVE
